Organism: Homo sapiens
Source: Harmonizome dataset HMDB Metabolites of Enzymes
Set type: metabolite
Association: protein-metabolite associations by manual literature curation
Measurement: association by literature curation

Genes (34):
- CD36 (CD36 molecule (CD36 blood group))
- PNPLA3 (patatin like domain 3, 1-acylglycerol-3-phosphate O-acyltransferase)
- CEL (carboxyl ester lipase)
- APOA4 (apolipoprotein A4)
- APOB (apolipoprotein B)
- PNLIPRP2 (pancreatic lipase related protein 2 (gene/pseudogene))
- PNPLA4 (patatin like domain 4, phospholipase and triacylglycerol lipase)
- APOA5 (apolipoprotein A5)
- LIPA (lipase A, lysosomal acid type)
- APOA1 (apolipoprotein A1)
- DGAT1 (diacylglycerol O-acyltransferase 1)
- LIPC (lipase C, hepatic type)
- LPL (lipoprotein lipase)
- LIPF (lipase F, gastric type)
- APOC3 (apolipoprotein C3)
- DGAT2 (diacylglycerol O-acyltransferase 2)
- CPT2 (carnitine palmitoyltransferase 2)
- CES1 (carboxylesterase 1)
- CPT1B (carnitine palmitoyltransferase 1B)
- LIPE (lipase E, hormone sensitive type)
- MOGAT1 (monoacylglycerol O-acyltransferase 1)
- CPT1A (carnitine palmitoyltransferase 1A)
- MTTP (microsomal triglyceride transfer protein)
- APOE (apolipoprotein E)
- MOGAT3 (monoacylglycerol O-acyltransferase 3)
- MGLL (monoglyceride lipase)
- MOGAT2 (monoacylglycerol O-acyltransferase 2)
- PNLIP (pancreatic lipase)
- LIPG (lipase G, endothelial type)
- SLC27A1 (solute carrier family 27 member 1)
- PLB1 (phospholipase B1)
- CETP (cholesteryl ester transfer protein)
- P4HB (prolyl 4-hydroxylase subunit beta)
- PNLIPRP1 (pancreatic lipase related protein 1)

Gene list: TG(20:4(8Z,11Z,14Z,17Z)/20:2n6/22:5(7Z,10Z,13Z,16Z,19Z))
Link: http://www.hmdb.ca/metabolites/HMDB55623
